microRNA set: phosphoglucomutase activity (GO:0004614)
Species: Mus musculus
Database: miEAA, GO Annotations indirect mature

microRNAs (19):
mmu-miR-211-5p, mmu-miR-466l-5p, mmu-miR-592-5p, mmu-miR-466j, mmu-miR-216b-5p, mmu-miR-3473c, mmu-miR-466m-5p, mmu-miR-466n-5p, mmu-miR-204-5p, mmu-miR-466k, mmu-miR-5123, mmu-miR-216a-5p, mmu-miR-669m-5p, mmu-miR-466d-5p, mmu-miR-669b-5p, mmu-miR-466i-5p, mmu-miR-343, mmu-miR-669n, mmu-miR-466h-5p
